Organism: Homo sapiens
Source: ChEA3 tissue library, fibroblast
Content: genes co-expressed with the factor in samples of this tissue

Co-expressed genes (300):
ATN1, PRKACA, ARHGDIA, BCL9L, RAB11FIP3, AP2A1, CIC, MGRN1, MLLT1, ANKRD52, LASP1, RAI1, ARHGAP23, FBRS, SYDE1, MYO9B, SKI, MAPKAPK2, PACS1, SLC9A1, PPP1R18, MYO1C, PIEZO1, SEC16A, RIPOR1,
HNRNPUL2-BSCL2, RAPGEF1, SCAF1, ZDHHC8, ZNF865, MINK1, NCOR2, SELENON, ATXN2L, WDTC1, MAP7D1, DCTN1, WIZ, KIRREL1, ZC3H7B, MAP4, PPP6R1, CEP170B, SRCAP, RAB5C, DVL3, TFE3, ERF, CAMTA2, PIP5K1C,
PCNX3, CDC42BPB, FURIN, GNA11, DLGAP4, TNRC18, INF2, MEF2D, GRINA, GNAI2, RRBP1, ECE1, RAB11FIP5, PPP1R12C, ZMIZ2, PLXNB2, MPRIP, AKT1, ZYX, ACTN4, PXN, GNB1, CLPTM1, RIN3, RAVER1,
PTMS, CIZ1, TGOLN2, DLST, INPPL1, CNTNAP1, TMEM184B, ANAPC2, PPP1R9B, LMF2, MAST2, FKBP10, MYH9, SF1, NIBAN2, ARHGEF1, ATP2A2, RASA3, RAB35, CCDC71, SORBS3, EIF4G1, EHD2, LENG8, POLR2A,
GNB2, TIMP2, TMEM214, SBNO2, ABR, TMEM127, TMEM259, ZDHHC5, NDST1, NLGN2, TESK1, KLF16, GSK3A, RPTOR, SYMPK, CAVIN1, CHPF2, CRTC2, MGAT4B, TGFB1, TEAD3, REXO1, CSNK1D, EHBP1L1, PRKCSH,
TLN1, ABCA2, CLSTN1, DLG4, FLNA, MTCL2, ERGIC1, SEC61A1, PPDPF, SRC, MED15, SLC41A1, KMT2B, CDC42EP1, CTDSP1, PI4KA, AP2A2, GBF1, SAMD4B, TSC22D4, FLNC, SLC38A10, CTDNEP1, GDI1, EMILIN1,
ELF4, ELK1, CNOT3, ZFAND3, GNA12, MLLT6, P4HB, ATF6B, TTYH3, RPS6KA4, PTPN23, ABL1, CTIF, SUPT6H, PRRC2A, GRK2, ARHGEF17, BCAR1, PHC2, XPO6, KIFC3, PRR12, DMPK, CPSF7, EP400,
NUCB1, ATXN7L3, HGS, DAPK3, TOM1L2, SLC39A7, SLC4A2, U2AF2, CLIP2, ZMIZ1, PLEKHM2, EHD1, POFUT2, NFE2L1, ADD1, EXOC7, SYVN1, CANT1, GPC1, TNS1, MYADM, BAHCC1, SLC2A4RG, LIMK1, ANXA6,
KMT2D, FAM20C, AGPAT3, PIK3R2, MBOAT7, COL1A1, SRRM2, EML3, FHIP2B, TLE5, UBE2Z, PATL1, TAOK2, SCYL1, CTSZ, SLC16A3, GALNT2, DNM2, RXRB, HNRNPUL1, HDAC7, TRIM8, UPF1, DNAJB2, GPR107,
PLXNA1, LAMP1, G6PD, CNOT12, ADCY6, IRAK1, FLII, SPEG, INTS1, RARA, PEA15, LRP1, USF2, GIPC1, AKT1S1, CUEDC1, TBC1D10B, SDF4, ZNF512B, MRC2, TMEM240, C15orf62, TYK2, NACC1, DAB2IP,
SIRPA, GANAB, RGP1, OSBPL5, RING1, SRPRA, BTBD2, ADGRA2, FZR1, KANK2, KDM2A, MICALL1, COL6A2, CSPG4, SH3BP5L, CD248, NOMO1, SLC12A4, MSN, RUSC2, SUN2, SIPA1L3, CARM1, BAG6, SH3BP4,
WASF2, HOMER3, RERE, TEKTIP1, TNPO2, MAPK3, PLXND1, CD81, ZSWIM8, MARVELD1, LRP10, PLBD2, GTPBP2, UBTF, PCDHGC3, RAB1B, SCAMP4, CHD3, LZTR1, NPLOC4, CHMP4B, ZNF598, RELA, PTPA, EVI5L

Transcription factor: PPARD (peroxisome proliferator activated receptor delta)
